# ETV2-25802403-MESCS-MOUSE

Organism: Mus musculus (genes given as human orthologs)
Source: Harmonizome dataset ChEA Transcription Factor Targets 2022
Set type: transcription factor
Association: target gene-transcription factor associations from low-throughput or high-throughput transcription factor functional studies
Measurement: association by data aggregation

Genes (802):
ABCC8 ABHD8 ABLIM3 ACAA1 ACER1 ACO1 ACTL9 ADAD1 ADAM20 ADAM28 ADAMTS17 ADAMTS6 ADAMTSL3 ADD2 ADH1B ADRA1D ADRB3 AGGF1 AIM2 AKIRIN2 AKR1B1 ALCAM ALDH5A1 ALG5 ALKBH2
ALPK2 ALX1 AMOTL2 ANKRD11 ANKRD22 ANKRD27 ANKRD7 AOC1 AP2S1 AP3B2 APBB1 API5 APOA1 AQP11 ARB2A ARGFX ARHGEF11 ARHGEF7 ARIH1 ARL17A ARPC1A ARPP19 ARRDC5 ASPHD1 ATG4C
ATG4D ATOH1 ATP6V1F ATP8B2 ATXN1 ATXN2L ATXN7L1 AXL BACE1 BAG3 BEST2 BICC1 BIRC6 BMP8A BSPRY C1GALT1 C1QTNF9B C3AR1 C8B CACNA1G CACNB1 CACNG1 CAMK2D CAMK2N1 CAPN14
CASP4 CASP5 CBL CBLB CBLN2 CCDC106 CCDC17 CCDC33 CCDC68 CCDC74B CCDC91 CCL17 CCL19 CCNB2 CCND2 CCR1 CD164 CD3D CD44 CD6 CD74 CDC16 CDC23 CDC42 CDC73
CDH6 CDHR1 CDK3 CDKN3 CEACAM1 CEBPE CEL CELF4 CENPO CEP164 CEP97 CFHR3 CGA CGNL1 CHRM2 CHRNB4 CHST8 CIMAP1C CKAP4 CLDN19 CLPP CNGA4 CNGB3 CNIH4 CNOT2
CNPY2 CNTN5 CNTNAP5 COMTD1 CORIN CORO1A CORO2A CORO6 COX16 COX7C CPA3 CPB1 CPEB1 CREB3L3 CREBBP CREG1 CRTC1 CRY2 CRYGN CRYZ CSNK1G3 CSPG4 CSRNP3 CTDSPL2 CTSH
CWC25 CWF19L2 CYP1B1 CYP4F3 CYSLTR2 DACT3 DCC DDHD2 DDX52 DECR1 DENND2A DHRS7C DHX16 DHX8 DIO3 DLD DMBX1 DNAJB14 DNAJB9 DNAJC1 DNAJC12 DNAJC27 DNAJC4 DNALI1 DNHD1
DNM1L DPAGT1 DPM3 DPP3 DPPA4 DPY19L1 DPY30 DSCAML1 DST DTNA DYNC1LI2 DYSF EGFL6 EGR1 EIF2AK2 EIF3M ELOVL6 ENPEP ENTPD4 EPHA3 EPHA7 EPHX2 EPHX4 EPX ERLIN2
ETV2 F11R FADD FAM111A FAM120AOS FAM168B FAM20B FANCE FANK1 FBN1 FBXO15 FBXO22 FBXO32 FBXO46 FCER1A FCGBP FCHSD2 FCRL4 FECH FERMT3 FGD3 FGF14 FIGN FJX1 FKBP15
FMNL1 FMO2 FNTB FOXB2 FREM3 FUS FUT3 FZD1 FZD3 GAB2 GABRA2 GALNTL5 GALP GAP43 GAS2 GATA4 GBP7 GDPD5 GFRA1 GGCT GIGYF1 GJA9 GLDN GLYATL3 GMPPB
GNG10 GNG3 GNG8 GOT1L1 GPAM GPC5 GPI GPR139 GPR151 GPRC5B GRHL2 GRK5 GRPEL2 GSDMC GSK3A GSPT1 GSX1 GTF2IRD2B GYPE GZMA HCG22 HCN1 HEXB HEY2 HGFAC
HIPK2 HIVEP2 HLA-DMB HLA-E HLA-F HLTF HMX1 HNF1B HNRNPUL2 HOMEZ HOXB8 HS3ST6 HSD17B4 HSD17B6 HSD3B7 HSDL2 HSF2 HSH2D HTR1D HTR4 HUS1 HYOU1 IAH1 ICAM4 IFNA1
IFNA21 IFNA8 IFT57 IGHMBP2 IL10RA IL16 IL17F IL22RA2 ILDR2 IMPA2 IMPDH1 INA INHBB INSM2 INTS10 INTS12 INTS3 INTU IQCF2 IQCF6 ITGAM ITPR2 ITSN2 IVL JARID2
KAT2B KCNH7 KCNK5 KCNMA1 KHSRP KLC3 KLF5 KLHL3 KLHL33 KLHL8 KPNA1 KRAS KSR1 LAMB1 LGALS9 LILRA2 LIPK LMTK1 LPAR5 LPO LRFN4 LRIT2 LRRC32 LRRC37B LRRC49
LRRC8D LRRN4CL LSM8 LYPD3 MAB21L1 MACF1 MAGEB16 MAGI2 MAMDC2 MAN2C1 MANEAL MAP2K2 MAP2K6 MAP7 MAS1L MAST4 MASTL MBD3L1 MC5R MCEE MCOLN1 MDGA1 ME3 MELK MEX3A
MFSD2B MITF MKS1 MLN MMP12 MMP13 MMP3 MPZL1 MPZL2 MRGPRD MRGPRF MRPL19 MRPL4 MRPL46 MRPS11 MS4A3 MTA1 MTHFD1 MYBL1 MYCBPAP MYD88 MYEOV MYF6 MYO7A NAALADL1
NAPA NAT10 NDRG2 NDST3 NDUFS4 NEBL NECTIN3 NES NEU3 NFE2L1 NFIB NIPSNAP3B NKD1 NKX2-6 NLRC4 NLRP1 NLRP4 NLRP8 NMB NMT1 NOMO2 NOS1 NPAS1 NPAT NPC1
NPHS2 NPM3 NPVF NR2C2 NR3C2 NRCAM NRG4 NRIP3 NRM NRTN NT5M NTN1 NTRK3 NUBP1 NUDT19 NUDT6 NUFIP2 NXPH3 OAF OGFRL1 OMD OMP ONECUT1 OPA3 OPTN
OR10A3 OR10A6 OR10X1 OR11H4 OR13D1 OR14J1 OR2F2 OR2H2 OR2J3 OR3A1 OR4C13 OR4D11 OR4L1 OR4N5 OR51F1 OR51I2 OR52E2 OR52E6 OR52E8 OR52N5 OR5D14 OR5K1 OR6C4 OR6C65 OR6C74
ORAI3 OSBPL8 OSGEP OTUD5 OXSR1 P2RY6 P4HA1 P4HB PA2G4 PAK1 PARD3 PARD6G PAWR PBXIP1 PCDH10 PCDHA6 PCDHAC2 PCDHGB2 PCK2 PCTP PCYOX1 PDCD6 PDIA4 PDX1 PEAR1
PEBP1 PFKFB3 PGLYRP1 PGRMC2 PHC2 PHF1 PHF7 PI4KB PIAS4 PILRB PIP5K1C PIRT PKN2 PLCB2 PLEK PLEKHH1 POC1A POLR3A POU3F1 PPA2 PPAT PPFIA1 PPIP5K2 PPP1CB PPP1R12C
PPP1R1A PPP3CA PPP4R1 PRAMEF1 PRAMEF15 PRDX6 PRKCQ PRL PRLHR PRR14 PRR15 PRRG4 PRSS2 PSMC4 PSMD11 PSMD3 PTBP2 PTHLH PTPN9 PTPRF PTPRK PWP1 PXK PYGO1 PYHIN1
QSOX1 RAB11FIP1 RAB11FIP4 RAB33B RAB37 RABEP2 RALB RAP1GDS1 RBM15B RBM25 RBMXL2 RCAN1 RDH10 RELN RFC2 RFK RGS21 RHAG RHEBP1 RNASE8 RNASEH1 RNASEL RND3 RNF115 RNF175
RNF183 RNF2 RNF214 RNF38 RNF40 RPL13 RPL30 RPL36 RPL7 RPRM RPS26 RRM2B RSPH6A RTKN RTN3 RTTN RWDD3 SAFB2 SALL1 SCN3A SCO1 SDC1 SEC61A2 SEMA4F SERPINB12
SERPINB3 SERPINH1 SESN3 SFTPC SGIP1 SH2D5 SIAH3 SIK3 SLC10A7 SLC13A2 SLC15A3 SLC17A4 SLC22A14 SLC22A24 SLC22A6 SLC25A2 SLC30A3 SLC30A8 SLC35B2 SLC36A3 SLC37A3 SLC39A11 SLC45A2 SLC46A1 SLC46A3
SLC6A4 SLC7A11 SLFN14 SMAD6 SMARCAD1 SMC5 SMCP SMOC1 SMYD5 SNAI2 SNCA SNRNP27 SNRPF SNUPN SNX15 SNX33 SOCS1 SPAM1 SPEN SPRR2F SPRR2G SPRY1 SRL SRP68 SRP72
STAB2 STAG1 STAMBPL1 STAP2 STARD10 STARD4 STAU2 STEAP2 STK40 STOML3 STON1 STRA8 STX17 STX1B SUCLG1 SUPT16H SUPT4H1 SVOP SYNE2 SYT10 SYT5 SYT7 TAF1 TAF6L TAGLN
TAS2R4 TAS2R60 TBC1D3B TBX21 TBXAS1 TCF23 TCF25 TCP11L2 TECRL TENT4A TERF1 TET1 TEX261 TFAM TFR2 THAP11 THAP5 TLR2 TM2D3 TMC1 TMC3 TMCO5A TMEM108 TMEM130 TMEM132E
TMEM176A TMEM176B TMEM179B TMEM196 TMEM220 TMEM25 TMEM37 TMEM38B TMEM45A TMEM59L TMEM98 TMIGD2 TMPRSS13 TMSB15A TMTC1 TMX1 TNF TNFAIP1 TNFSF14 TNP2 TP53I11 TPBG TPH1 TRAF4 TRAM2
TRAPPC3 TRHR TRIB1 TRIM23 TRIM26 TRIM29 TRIM47 TRIM48 TSLIG3C TSPAN8 TTBK1 TTC17 TTC4 TTC9B TTC9C TTLL3 TUBGCP3 TUBGCP4 TYR UBA2 UBE2W UBE3A UBXN1 UBXN6 UGT3A2
UGT8 UPP2 UQCRFS1 USP30 UTP20 UTP23 UTRN UXS1 VDAC2 VIM VMA12 WDR35 WDSUB1 WIPI1 YIPF4 YPEL5 ZBTB4 ZBTB5 ZDHHC13 ZDHHC17 ZFP14 ZFP82 ZFPM1 ZIC5 ZNF100
ZNF17 ZNF181 ZNF212 ZNF222 ZNF224 ZNF395 ZNF415 ZNF420 ZNF479 ZNF513 ZNF546 ZNF584 ZNF594 ZNF608 ZNF611 ZNF630 ZNF638 ZNF668 ZNF71 ZNF746 ZNF763 ZNF780A ZNF785 ZNF793 ZNF99
ZNRF4 ZP2

Study: PMID:25802403
